# positive regulation of endocytic recycling (GO:2001137)

Organism: Homo sapiens
Source: miEAA, GO Annotations indirect mature

microRNAs (116):
hsa-miR-3125, hsa-miR-7107-3p, hsa-miR-513c-5p, hsa-miR-155-5p, hsa-miR-362-3p, hsa-miR-3941, hsa-miR-6795-3p, hsa-miR-6769b-3p, hsa-miR-4324, hsa-miR-6085, hsa-miR-4762-3p, hsa-miR-766-5p, hsa-miR-30b-3p, hsa-miR-6887-3p, hsa-miR-6817-3p, hsa-miR-6873-3p, hsa-miR-4686, hsa-miR-603, hsa-miR-4722-5p, hsa-miR-361-5p, hsa-miR-6847-5p, hsa-miR-769-5p, hsa-miR-3179, hsa-miR-19b-3p, hsa-miR-3154,
hsa-miR-197-3p, hsa-miR-3689a-3p, hsa-miR-127-5p, hsa-miR-1273h-5p, hsa-miR-4732-3p, hsa-miR-3153, hsa-miR-19a-3p, hsa-miR-450a-1-3p, hsa-miR-345-5p, hsa-miR-6892-3p, hsa-miR-4723-3p, hsa-miR-452-5p, hsa-miR-329-3p, hsa-miR-125b-5p, hsa-miR-4446-5p, hsa-miR-4284, hsa-miR-6165, hsa-miR-3679-3p, hsa-miR-4282, hsa-miR-4786-5p, hsa-miR-7110-3p, hsa-miR-564, hsa-miR-645, hsa-miR-3689b-3p, hsa-miR-7846-3p,
hsa-miR-6780a-5p, hsa-miR-6732-5p, hsa-miR-7113-3p, hsa-miR-7-5p, hsa-miR-4256, hsa-miR-3689c, hsa-miR-1229-3p, hsa-miR-2392, hsa-miR-26b-5p, hsa-miR-3122, hsa-miR-6826-3p, hsa-miR-6739-5p, hsa-miR-892c-3p, hsa-miR-6817-5p, hsa-miR-125a-5p, hsa-miR-2115-3p, hsa-miR-4685-5p, hsa-miR-4468, hsa-miR-6779-5p, hsa-miR-3119, hsa-miR-3916, hsa-miR-4319, hsa-miR-670-5p, hsa-miR-6813-5p, hsa-miR-24-3p,
hsa-miR-4480, hsa-miR-1292-3p, hsa-miR-6811-3p, hsa-miR-4727-5p, hsa-miR-1226-3p, hsa-miR-4257, hsa-miR-3913-5p, hsa-miR-580-3p, hsa-miR-514b-5p, hsa-miR-6764-5p, hsa-miR-26a-5p, hsa-miR-6733-5p, hsa-miR-124-3p, hsa-miR-1915-3p, hsa-miR-3202, hsa-miR-3183, hsa-miR-4533, hsa-miR-4676-3p, hsa-miR-345-3p, hsa-miR-6753-3p, hsa-miR-6859-5p, hsa-miR-4329, hsa-miR-6847-3p, hsa-miR-4769-3p, hsa-miR-34a-5p,
hsa-miR-30c-2-3p, hsa-miR-6774-5p, hsa-miR-6859-3p, hsa-miR-298, hsa-miR-214-5p, hsa-miR-144-3p, hsa-miR-30c-1-3p, hsa-miR-210-3p, hsa-miR-6514-3p, hsa-miR-6513-5p, hsa-miR-6788-5p, hsa-miR-887-5p, hsa-miR-6837-5p, hsa-miR-4783-5p, hsa-miR-6884-3p, hsa-miR-8485
